Organism: Homo sapiens
Source: Harmonizome dataset DisGeNET Gene-Disease Associations
Set type: disease
Association: gene-disease associations curated from genetic association studies
Measurement: genetic association by data aggregation from genome-wide association and other genetic association studies

Genes (20):
TP53 MSR1 KLRC4-KLRK1 EPHB2 MAPK1 EGF TGFB1 YAP1 SPP1 CCL5 NF1 WNT5A ANGPT2 PSAP KLRK1 AXL HDAC4 CD44 OLIG2 ANXA2

Gene list: Mesenchymal Glioblastoma
Link: https://www.disgenet.org/browser/0/1/0/C3829122
